# nuclear nucleosome (GO:0000788)

Organism: Saccharomyces cerevisiae
Source: YeastEnrichr library GO Cellular Component 2018
Set type: genes annotated to a Gene Ontology cellular component

Genes (9):
HHF1, HHF2, HHO1, HHT1, HHT2, HTA1, HTA2, HTB1, HTB2
